# chronic mucocutaneous candidiasis

Organism: Homo sapiens
Source: Rat Genome Database disease ontology annotations
Evidence codes: EXP inferred from experiment; IAGP association of genotype and phenotype

A candidiasis that refers to a heterogeneous group of disorders characterized by recurrent or persistent superficial fungal infections located in skin, located in mucous membrane, or located in nail due to T-cell defects, has-agent Candida species and has symptom scaling of skin lesions, has symptom thickening of nails, has symptom swollen periungal tissue, and has symptom scarring of the scalp.

Genes annotated directly (5):
- IL17RA (interleukin 17 receptor A): IAGP from ClinVar PMID:16670328
- JAK3 (Janus kinase 3): IAGP from ClinVar PMID:25741868
- KRT6A (keratin 6A): IAGP from ClinVar PMID:25741868
- MAPK8 (mitogen-activated protein kinase 8): IAGP PMID:31784499
- STAT1 (signal transducer and activator of transcription 1): EXP from CTD PMID:21714643; IAGP from ClinVar; IAGP from ClinVar PMID:21714643; 1 more

Further genes annotated to more specific terms (9):
CARD9, CDC45, CLEC7A, IL17F, IL17RC, IL21R, RELA, TNR, TRAF3IP2

Identifier: DOID:2058
Synonyms: chronic mucocutaneous candidiases
Parent terms: is a candidiasis; is a dermatomycosis; is a nail disease
Child terms with annotated genes: immunodeficiency 31C (3); immunodeficiency 51 (2); Autoinflammatory Disease, Familial, Behcet-Like-3 (1); Candidiasis, Familial, 6 (1); Candidiasis, Familial, 8 (1); Immunodeficiency 103 (1); Candidiasis, Familial, 9 (1); Candidiasis, Familial, 4 (1)
